Set: PMC4419418-13104 2015 1136 MOESM3 ESM.xls-direct Reg Up In WT-entities-Name
Species: Homo sapiens
Database: Enrichr library Rummagene signatures
Study: PMC4419418
Set type: gene sets mined from supplementary tables of open-access papers
Resource: https://rummagene.com/

Labelled up (274):
ACAP1, ACE2, ADAM20, ADGRB1, AHNAK2, AIMP1, AKAP3, AKTIP, AMBN, AMN, ANKRD13A, ANKRD28, AOAH, ARFGEF1, ARHGEF7, ARX, ATF6B, ATG12, ATP6AP2, ATR, BICD1, BTN1A1, CA3, CABIN1, CAMKK2,
CBR1, CCT8, CD14, CD55, CD96, CDKN1A, CEP135, CFL1, CHN1, CHST8, CLEC1A, CLGN, CNIH1, CNOT6, COPA, COX8A, CSGALNACT1, CSMD1, CSNK1D, CST6, CTLA4, CYB5B, CYSLTR1, DCUN1D2, DDO,
DHX37, DLD, DNAH5, DNAJC2, DNAJC24, DNAJC7, DNALI1, DPP10, DUSP5, DYSF, ENTPD4, EPB41L1, EREG, ETF1, F12, F3, FABP4, FAP, FBXL12, FBXL14, FIS1, FOXP2, FSD1L, FUS, G6PD,
GAK, GAL3ST2, GALNT6, GBP1, GBP2, GBP3, GJB4, GKN1, GMFG, GNA11, GNA14, GNB1L, GNG5, GNG5B, GPR171, GPR183, GSS, GTSF1, H2BC13, H4C1, H4C11, H4C12, H4C13, H4C14, H4C15,
H4C16, H4C2, H4C3, H4C4, H4C5, H4C6, H4C8, H4C9, HAAO, HAX1, HDAC4, HLA-DQB1, HLA-DQB2, IER2, IFIH1, IFNAR2, IGFALS, ITGAX, ITIH4, IWS1, JUN, KBTBD3, KCNB2, KIF13B, KIF22,
LAMA4, LIPF, LPIN1, LRRC3, LSM3, LTO1, LY9, LYPD1, MAD2L1, MAFB, MAP3K12, MAPK7, MAPK8, MARCO, MBD6, MBNL1, MCM3AP, MEA1, MGAT2, MGLL, MIER1, MIPOL1, MKKS, MOB1B, MORC3,
MPL, MRS2, MS4A10, MSMO1, MSX1, MTA1, MTHFD2, MTO1, N4BP3, NACA, NARS1, NCS1, NEK3, NIT1, NOTCH2, NPHP3, NRCAM, NRXN3, OCA2, ORC2, OSBPL10, PABPC4, PAH, PANK2, PC,
PCNT, PDCL3, PDE6C, PDE7A, PHC1, PHKA2, POLD3, POLR1B, POLR1E, POMT1, PON3, PPFIBP1, PRDM10, PRKD2, PRPF4, PYGB, PYGL, RAB3GAP1, RAD18, RAI2, RAVER2, RBSN, RC3H1, RGS19, RHOA,
RNF146, RNF217, RPA3, RPL22L1, RPN2, RPS24, RPS5, RRM1, RSL24D1, RTN2, RYR1, S100G, SAP18, SC5D, SCML2, SEC61G, SEH1L, SERPINB10, SERPINI1, SESN3, SGPL1, SHANK3, SLC25A19, SLC25A5, SLC30A3,
SLC44A4, SLC6A3, SLC6A8, SLC7A3, SMARCE1, SMTN, SNRNP27, SOAT1, SPAG1, SPATA7, SPHK1, SPINK2, STXBP2, SUCLG1, SUZ12, SYDE2, SYN3, SYNGR3, TAB2, TINAGL1, TMBIM4, TMEFF2, TMEM245, TMX4, TNFRSF13C,
TNKS2, TPBG, TPSAB1, TPSB2, TRAPPC1, TRPV2, TSEN15, TSPAN17, TTC12, TTC14, TTR, TUBB, UGGT2, ULK2, UTY, VPS45, YLPM1, YPEL3, ZC3H12D, ZC3HC1, ZNF317, ZNF706, ZXDA, ZXDB
